Organism: Homo sapiens
Source: MSigDB 2026.2.Hs, Human Phenotype Ontology

Members (13):
- ABCA4 (ATP binding cassette subfamily A member 4)
- ATF6 (activating transcription factor 6)
- CACNA1F (calcium voltage-gated channel subunit alpha1 F)
- CFAP20 (cilia and flagella associated protein 20)
- CNGA3 (cyclic nucleotide gated channel subunit alpha 3)
- CNGB3 (cyclic nucleotide gated channel subunit beta 3)
- GNAT2 (G protein subunit alpha transducin 2)
- KIF3B (kinesin family member 3B)
- OPN1SW (opsin 1, short wave sensitive)
- PDE6C (phosphodiesterase 6C)
- PDE6H (phosphodiesterase 6H)
- PEX12 (peroxisomal biogenesis factor 12)
- RPGR (retinitis pigmentosa GTPase regulator)

Gene set: HP_ABNORMAL_LIGHT_ADAPTED_ELECTRORETINOGRAM
Abnormal light-adapted electroretinogram
Exact source: HP:0008275
